# autophagosome membrane

Organism: Macaca mulatta
Source: Gene Ontology annotations
Aspect: cellular component
Evidence codes: IBA biological aspect of ancestor; IEA electronic annotation

The lipid bilayer surrounding an autophagosome, a double-membrane-bounded vesicle in which endogenous cellular material is sequestered.

Genes annotated directly (5):
- ATG16L1 (autophagy related 16 like 1): located in, IEA | is active in, IBA; IEA
- ATG4B (autophagy related 4B cysteine peptidase): is active in, IEA
- F7HI62: is active in, IBA | located in, IEA
- GABARAP (GABA type A receptor-associated protein): is active in, IBA | located in, IEA
- GABARAPL2 (GABA type A receptor associated protein like 2): is active in, IBA | located in, IEA

Genes annotated directly: located in, IEA (31):
- ATG9A (autophagy related 9A)
- ATP13A2 (ATPase cation transporting 13A2)
- ATP6AP2 (ATPase H+ transporting accessory protein 2)
- CALCOCO2 (calcium binding and coiled-coil domain 2)
- CHMP2A (charged multivesicular body protein 2A)
- CHMP2B (charged multivesicular body protein 2B)
- CHMP4B (charged multivesicular body protein 4B)
- CHMP4C (charged multivesicular body protein 4C)
- CHMP5 (charged multivesicular body protein 5)
- CHMP6 (charged multivesicular body protein 6)
- CHMP7 (charged multivesicular body protein 7)
- ENTPD4 (ectonucleoside triphosphate diphosphohydrolase 4)
- JMY (junction mediating and regulatory protein, p53 cofactor)
- PRKD1 (protein kinase D1)
- RAB24 (RAB24, member RAS oncogene family)
- RAB2A (RAB2A, member RAS oncogene family)
- RAB2B (RAB2B, member RAS oncogene family)
- RAB30 (RAB30, member RAS oncogene family)
- RAB7A (RAB7A, member RAS oncogene family)
- RB1CC1 (RB1 inducible coiled-coil 1)
- SH3GLB1 (SH3 domain containing GRB2 like, endophilin B1)
- SNAP29 (synaptosome associated protein 29)
- STING1 (stimulator of interferon response cGAMP interactor 1)
- TM9SF1 (transmembrane 9 superfamily member 1)
- TMEM150B (transmembrane protein 150B)
- ULK1 (unc-51 like autophagy activating kinase 1)
- UVRAG (UV radiation resistance associated)
- WDFY3 (WD repeat and FYVE domain containing 3)
- WDR81 (WD repeat domain 81)
- WIPI1 (WD repeat domain, phosphoinositide interacting 1)
- WIPI2 (WD repeat domain, phosphoinositide interacting 2)

Genes annotated directly: located in, IEA | is active in, IBA (6):
- TECPR1 (tectonin beta-propeller repeat containing 1)
- MAP1LC3A (microtubule associated protein 1 light chain 3 alpha)
- LAMP2 (lysosomal associated membrane protein 2)
- MAP1LC3B (microtubule associated protein 1 light chain 3 beta)
- STX17 (syntaxin 17)
- RUBCNL (rubicon like autophagy enhancer)

Genes annotated directly: is active in, IBA (6):
- F7C0Z6
- LOC702827 (gamma-aminobutyric acid receptor-associated protein)
- ATG12 (autophagy related 12)
- MAP1LC3C (microtubule associated protein 1 light chain 3 gamma)
- YKT6 (YKT6 v-SNARE homolog)
- GABARAPL1 (GABA type A receptor associated protein like 1)

Further genes annotated to more specific terms (5):
- A0A1D5QK65
- A0A5F8A6J7
- CHMP1B (charged multivesicular body protein 1B)
- CHMP3 (charged multivesicular body protein 3)
- CHMP4A (charged multivesicular body protein 4A)

Identifier: GO:0000421
Synonyms: autophagic vacuole membrane
Parent terms: is a vacuolar membrane; part of autophagosome
Child terms with annotated genes: amphisome membrane (13)
